Kinase: PLK3 (polo like kinase 3)
Species: Homo sapiens
Database: PTMsigDB
Category: kinase substrate sites from in vitro kinase-to-phosphosite screens

Substrates and sites (181):
- CLIC1: T155
- MIA3 (MIA SH3 domain ER export factor 3): S727
- HSPD1: T105
- CWC27: S203; S206
- IPO5: S845
- GAPVD1: S740
- MCM2: S139
- SP1: S7
- VIM: S459
- CTNNA1: S690
- EIF4EBP1: S112
- YWHAE: T208
- CAND1: S1051
- CEP170 (centrosomal protein 170): S887
- MCM6 (minichromosome maintenance complex component 6): S324
- AKT1S1 (AKT1 substrate 1): S73
- RPLP0: S242
- PPP6R3: S537
- RIOK2: S412
- CAST: S456
- RBMX: S317
- GANAB: S916
- RETREG3: S125; S130
- ILF3: S73
- BCLAF1: S395
- YBX1: S313
- GTF3C4: T649
- HNRNPH1: S63
- PRCC (proline rich mitotic checkpoint control factor): T261
- PHAX: S226
- MAPK1IP1L: S6
- HDAC1: S421
- ARHGDIA: S24; T7
- PDIA3: S474
- GPN1: S338
- PEX5: S167
- HP1BP3: S441; S442
- MAP4: S643
- CTNND1: S920; T916
- KRT18: S323
- KPNA3: S56
- CCDC25: S136
- B2M: S75
- TPM4 (tropomyosin 4): T237; T241
- SAAL1: T63
- NUDC: S136
- RPS18: T60
- PODXL2: S520; T527
- TMX1: S247
- EIF4B: T205
- WASHC2A: S375
- SEC16A: S1149
- TMOD3: S25
- ILF2: S385
- EAPP: S55
- BZW2: S412
- NOLC1: S92; S638
- RPS17 (ribosomal protein S17): T102
- SORT1: S688
- WDR44: S194
- C1QBP: S201
- HSPA5: T648
- YWHAB: S39
- NCAPG (non-SMC condensin I complex subunit G): S674
- DYNC1I2: S113
- SYAP1 (synapse associated protein 1): S313
- NUCB2: S332; T335
- CTTN: S322; T323
- ZNF638: S1641
- TXLNG: S105
- SERBP1: T240
- TUBB4A: T33; T35
- CTPS2: S574
- SCAF11: S90
- SDE2: S202; S209
- EIF3J (eukaryotic translation initiation factor 3 subunit J): S20
- APEH: S185
- ST13: S75; S76; S79
- PDIA4: S468; S470
- CALU: S125; T172; T177
- RPS28: S4
- KIF14: S1292
- CKB: S163
- HSPBP1: S251; S256
- CCDC6 (coiled-coil domain containing 6): S325; S327
- MCM5: S12
- CLIC4: S167
- PRPF40A: T905
- RCN1: T185
- ABCF1: S595
- ZNF593: S98
- YWHAG: T210
- P4HB (prolyl 4-hydroxylase subunit beta): S88
- OPTN: S120
- NMD3: T470
- PROSER2: S50; T45
- BID: S122
- LDHB: S44
- RIOK1: S21
- SNU13: S122
- PA2G4: S2; T382; T386
- PTGES3: S113; S118; S151
- GIT1: S385
- HSPA4: S414
- USP10: S611
- SHTN1: S473
- HSP90AB1: S718
- NME1: S125
- CALR: S193; S195
- CAMSAP2: S495
- YBX3: S369; S201; T158
- STRAP: S325
- AKAP12 (A-kinase anchoring protein 12): S276
- MDH1: S243
- SF3B2: S289
- XPO1: S1031; T1030
- RRM1: S780
- DCTN1: S380
- GCSH: S160
- HDGF (heparin binding growth factor): T225
- TPD52L2: T23
- PDAP1 (PDGFA associated protein 1): S60
- HSP90B1: S551; S306
- FAM120A: S417
- RCN2: S146; T137
- TBC1D4: S304
- NUCLEOLIN: S532; T583; T584
- CPS1: S863
- Q16637-4: S31; T37
- DEK: S197; S269
- CAT (catalase): S515; S517; T511
- CAPRIN1: T306
- DYNLL1: S14
- SFN: S37; T175
- PSMA3: S243
- CSE1L: S366
- STIP1: S460
- KLHDC4: S387
- HNRNPDL: S8
- RBM33: S41
- PPP1R2: S121
- PEX19: S109
- PPM1G: T122
- CSDE1: T761
- KPNA2: S88
- ARHGAP1: T16
- TNPO1: S331; T327
- FHL2: S238
- SUB1 (SUB1 regulator of transcription): S10
- TUBA3D: S287
- OSBP (oxysterol binding protein): S389
- UCHL3: S126; S128
- ZRANB2: S181; S188
- RRP15: S67
- SPTAN1: S1286
- CNPY2 (canopy FGF signaling regulator 2): S178
- ALDOA: T52
- KPNA4: S60
- ARK2N (arkadia (RNF111) N-terminal like PKA signaling regulator 2N): S34; S39
- CAPZA2 (capping actin protein of muscle Z-line subunit alpha 2): S9
- NAP1L1: T27; T64
- NAP1L4: S121; S125; T111; T117
- NCK1: S96
- VIPAS39: T21
- CCT2: T474
- ATP5F1A: S65; S52; S53; T64
- EIF5B: S190; S135
- HUWE1: S1368
- ANXA2: S127
- USP14: S457
- YWHAZ: T205
- NOC2L: S672
- HDAC2: S392; S394
- NAA15: S855
- NASP: S433
- EIF2S2: T111; T31
- NKAP: S157; T161
- BTF3: S201
- SLC3A2: T106
- DFFA: S256
- CLNS1A: S102
